# MP_INCREASED_BROWN_ADIPOSE_TISSUE_MASS

Organism: Mus musculus
Source: MSigDB 2026.2.Mm, Mammalian Phenotype Ontology

increased physical bulk or volume of brown adipose tissue

Members (5):
- Ces2a (carboxylesterase 2A)
- Lmna (lamin A)
- Otud3 (OTU domain containing 3)
- Selenov (selenoprotein V)
- Tmem18 (transmembrane protein 18)

Exact source: MP:0014170
